Organism: Drosophila melanogaster
Source: FlyBase gene groups

Members (11):
- Bet3 (Blocked early in transport 3)
- Bet5 (Blocked early in transport 5)
- CG11396 (uncharacterized protein)
- CG4953 (uncharacterized protein)
- CG9067 (uncharacterized protein)
- gry (gryzun)
- l(3)76BDm (lethal (3) 76BDm)
- Trs20 (TRAPP subunit 20)
- Trs23 (TRAPP subunit 23)
- Trs31 (TRAPP subunit 31)
- Trs33 (TRAPP subunit 33)

Gene group: Trappiii complex (TRAPPIII)
Identifier: FBgg0001235
Parent terms: subgroup of Trapp complexes (TRAPP)
